Disease: Hypohidrosis
Species: Homo sapiens
Database: DisGeNET, all sources
UMLS: C0020620
Class: Disease or Syndrome

Score 0.1 to 0.3 (62):
- COG6 (component of oligomeric golgi complex 6)
- EDA (ectodysplasin A)
- GLA (galactosidase alpha)
- TGM1 (transglutaminase 1)
- TP63 (tumor protein p63)
- ALOX12B (arachidonate 12-lipoxygenase, 12R type)
- STS (steroid sulfatase)
- COL11A1 (collagen type XI alpha 1 chain)
- CST6 (cystatin E/M)
- CTNS (cystinosin, lysosomal cystine transporter)
- FGFR1 (fibroblast growth factor receptor 1)
- GHR (growth hormone receptor)
- GJB2 (gap junction protein beta 2)
- HEXB (hexosaminidase subunit beta)
- KRT14 (keratin 14)
- LIFR (LIF receptor subunit alpha)
- LMNA (lamin A/C)
- LMNB1 (lamin B1)
- NFKBIA (NFKB inhibitor alpha)
- OTX2 (orthodenticle homeobox 2)
- POLA1 (DNA polymerase alpha 1, catalytic subunit)
- NECTIN1 (nectin cell adhesion molecule 1)
- SCN9A (sodium voltage-gated channel alpha subunit 9)
- SOX2 (SRY-box transcription factor 2)
- SOX3 (SRY-box transcription factor 3)
- SOX10 (SRY-box transcription factor 10)
- ELOVL4 (ELOVL fatty acid elongase 4)
- STIM1 (stromal interaction molecule 1)
- TRAF6 (TNF receptor associated factor 6)
- ELP1 (elongator acetyltransferase complex subunit 1)
- CASK (calcium/calmodulin dependent serine protein kinase)
- HESX1 (HESX homeobox 1)
- CLDN10 (claudin 10)
- CRLF1 (cytokine receptor like factor 1)
- TRIP4 (thyroid hormone receptor interactor 4)
- ARNT2 (aryl hydrocarbon receptor nuclear translocator 2)
- ZMPSTE24 (zinc metallopeptidase STE24)
- GJB6 (gap junction protein beta 6)
- EDAR (ectodysplasin A receptor)
- CLCF1 (cardiotrophin like cytokine factor 1)
- ABCA12 (ATP binding cassette subfamily A member 12)
- COQ2 (coenzyme Q2, polyprenyltransferase)
- MBTPS2 (membrane bound transcription factor peptidase, site 2)
- RIPK4 (receptor interacting serine/threonine kinase 4)
- SMARCAD1 (SNF2 related chromatin remodeling ATPase with DExD box 1)
- PRDM12 (PR/SET domain 12)
- ALOXE3 (arachidonate epidermal lipoxygenase 3)
- EDA2R (ectodysplasin A2 receptor)
- ROGDI (rogdi atypical leucine zipper)
- WNT10A (Wnt family member 10A)
- SHANK3 (SH3 and multiple ankyrin repeat domains 3)
- ZFHX2 (zinc finger homeobox 2)
- KDF1 (keratinocyte differentiation factor 1)
- EDARADD (EDAR associated via death domain)
- PROKR2 (prokineticin receptor 2)
- ARX (aristaless related homeobox)
- CERS3 (ceramide synthase 3)
- SLC13A5 (solute carrier family 13 member 5)
- KCTD1 (potassium channel tetramerization domain containing 1)
- PNPLA1 (patatin like domain 1, omega-hydroxyceramide transacylase)
- NIPAL4 (NIPA like domain containing 4)
- FAM111B (FAM111 trypsin like peptidase B)

Score below 0.1, mostly text-mined (7):
- CEACAM5 (CEA cell adhesion molecule 5)
- CLDN3 (claudin 3)
- NTRK1 (neurotrophic receptor tyrosine kinase 1)
- RPE65 (retinoid isomerohydrolase RPE65)
- ST14 (ST14 transmembrane serine protease matriptase)
- UVRAG (UV radiation resistance associated)
- CKAP4 (cytoskeleton associated protein 4)
